# TCF7L1 (transcription factor 7 like 1) (part 5 of 5)

Organism: Homo sapiens
Source: GTRD 20.06
Method: at least one ChIP-seq meta-cluster of the factor in the promoter, -1000 to +100 bp from the transcription start site

Bound genes, continued:
SBDS, SBDSP1, SBF2, SBF2-AS1, SBK1, SBNO1, SBNO1-AS1, SBNO2, SBSPON, SC5D, SCAANT1, SCAF1, SCAF11, SCAF4, SCAF8, SCAMP1, SCAMP1-AS1, SCAMP2, SCAMP3, SCAMP5, SCAND1, SCAP, SCAPER, SCARA3, SCARB2,
SCARF2, SCARNA13, SCARNA17, SCARNA2, SCAT8, SCD, SCFD1, SCFD2, SCG2, SCGB2A1, SCGB3A1, SCLY, SCMH1, SCMH1-DT, SCML1, SCML2, SCN1B, SCN4B, SCN5A, SCN7A, SCN8A, SCNN1A, SCNN1G, SCO1, SCO2,
SCRIB, SCRN1, SCRN2, SCRN3, SCRT1, SCRT2, SCT, SCTR, SCUBE1, SCUBE2, SCUBE3, SCX, SCYL1, SCYL2, SDAD1P1, SDC1, SDC3, SDC4, SDCBP, SDCBP2, SDCCAG8, SDE2, SDF4, SDHAF2, SDHAF3,
SDHAF4, SDHAP1, SDHAP2, SDHAP4, SDHB, SDHC, SDK1, SDK2, SDR39U1, SDR42E1, SDSL, SEC11A, SEC13, SEC14L1, SEC14L2, SEC1P, SEC22C, SEC23A, SEC23A-AS1, SEC23B, SEC23IP, SEC24A, SEC24B, SEC24B-AS1, SEC24C,
SEC24D, SEC31A, SEC61A1, SEC61B, SEC61G, SECISBP2, SECISBP2L, SECTM1, SEH1L, SEL1L, SEL1L2, SEL1L3, SELENOF, SELENOH, SELENOI, SELENOOLP, SELENOW, SEMA3B, SEMA3C, SEMA3D, SEMA4C, SEMA4D, SEMA4F, SEMA4G, SEMA6A,
SEMA6C, SENP1, SENP2, SENP3, SENP5, SENP8, SEPHS1, SEPHS1P6, SEPSECS, SEPTIN1, SEPTIN10, SEPTIN11, SEPTIN12, SEPTIN2, SEPTIN3, SEPTIN4, SEPTIN4-AS1, SEPTIN5, SEPTIN7, SEPTIN7-DT, SEPTIN7P13, SEPTIN7P2, SEPTIN7P9, SEPTIN9, SEPTIN9-DT,
SERAC1, SERBP1, SERF2, SERHL, SERHL2, SERINC2, SERINC4, SERP1, SERP2, SERPINA3, SERPINB1, SERPINB6, SERPINB8, SERPINB9, SERPINE1, SERPINE2, SERPINI1, SERTAD2, SERTAD3, SERTAD3-AS1, SERTAD4, SESN1, SESN2, SESTD1, SET,
SETD1A, SETD1B, SETD5, SETD6, SETD9, SETDB1, SETDB2, SETMAR, SETX, SEZ6, SEZ6L, SEZ6L2, SF1, SF3A2, SF3A3, SF3B1, SF3B2, SF3B3, SF3B5, SFI1, SFMBT1, SFN, SFR1, SFRP2, SFSWAP,
SFTPC, SFXN1, SFXN2, SFXN4, SFXN5, SGCB, SGK1, SGK3, SGMS1, SGMS2, SGO1, SGO2, SGPL1, SGPP1, SGSM1, SGSM2, SGTB, SH2B1, SH2B2, SH2B3, SH2D3A, SH2D3C, SH2D4A, SH2D5, SH2D6,
SH2D7, SH3BGRL, SH3BGRL2, SH3BGRL3, SH3BP1, SH3BP2, SH3BP4, SH3BP5L, SH3D19, SH3GL1, SH3GLB1, SH3GLB2, SH3KBP1, SH3PXD2A, SH3PXD2A-AS1, SH3PXD2B, SH3RF1, SH3RF2, SH3TC1, SH3TC2, SH3TC2-DT, SHANK1, SHANK2, SHARPIN, SHB,
SHBG, SHC1, SHC2, SHC4, SHCBP1, SHD, SHE, SHF, SHFL, SHH, SHISA2, SHISA5, SHISA7, SHISA8, SHISA9, SHISAL2A, SHKBP1, SHLD2, SHMT1, SHOC1, SHOC2, SHOX2, SHQ1, SHROOM1, SHROOM2,
SHROOM3, SHTN1, SIAH1, SIDT1, SIDT2, SIGIRR, SIGLEC15, SIK2, SIK3, SIKE1, SIL1, SIM2, SIMC1, SINHCAF, SIPA1, SIPA1L1, SIPA1L3, SIRPA, SIRT1, SIRT2, SIRT3, SIRT4, SIRT5, SIRT6, SIRT7,
SIX1, SIX2, SIX3-AS1, SIX5, SKA1, SKAP1, SKAP2, SKI, SKIC2, SKIC3, SKIDA1, SKIL, SKOR1, SKP1, SLBP, SLC10A4, SLC10A7, SLC11A2, SLC12A2, SLC12A2-DT, SLC12A4, SLC12A5, SLC12A5-AS1, SLC12A6, SLC12A9,
SLC12A9-AS1, SLC15A3, SLC15A4, SLC16A1, SLC16A10, SLC16A11, SLC16A14, SLC16A3, SLC16A5, SLC16A6, SLC16A7, SLC17A7, SLC18A2, SLC18A3, SLC18B1, SLC19A1, SLC19A2, SLC1A1, SLC1A2, SLC1A4, SLC1A5, SLC1A6, SLC20A1, SLC20A2, SLC22A11,
SLC22A15, SLC22A23, SLC22A3, SLC22A31, SLC22A4, SLC22A5, SLC23A2, SLC24A1, SLC24A3, SLC24A4, SLC25A1, SLC25A10, SLC25A12, SLC25A13, SLC25A14, SLC25A15, SLC25A16, SLC25A17, SLC25A19, SLC25A20, SLC25A22, SLC25A23, SLC25A28, SLC25A29, SLC25A3,
SLC25A30, SLC25A32, SLC25A33, SLC25A35, SLC25A36, SLC25A37, SLC25A4, SLC25A40, SLC25A42, SLC25A44, SLC25A45, SLC25A46, SLC25A48, SLC25A5, SLC25A5-AS1, SLC25A51, SLC25A6, SLC26A5, SLC27A1, SLC27A2, SLC27A4, SLC27A5, SLC28A2-AS1, SLC29A1, SLC29A2,
SLC29A3, SLC29A4, SLC2A1, SLC2A1-DT, SLC2A13, SLC2A4, SLC2A4RG, SLC2A6, SLC2A8, SLC2A9, SLC30A1, SLC30A3, SLC30A4, SLC30A5, SLC30A6, SLC30A6-DT, SLC30A7, SLC30A8, SLC32A1, SLC33A1, SLC33A2, SLC34A1, SLC35A1, SLC35A2, SLC35A3,
SLC35A4, SLC35A5, SLC35B1, SLC35B2, SLC35B4, SLC35C1, SLC35D2, SLC35D4, SLC35E1, SLC35E4, SLC35F1, SLC35F2, SLC35F3, SLC35F4, SLC35F5, SLC35G1, SLC35G5, SLC35H1, SLC36A1, SLC36A4, SLC37A1, SLC37A3, SLC38A1, SLC38A10, SLC38A2,
SLC38A2-AS1, SLC38A4, SLC38A4-AS1, SLC38A6, SLC38A7, SLC38A8, SLC38A9, SLC39A1, SLC39A11, SLC39A13, SLC39A14, SLC39A3, SLC39A4, SLC39A6, SLC39A8, SLC39A9, SLC3A2, SLC40A1, SLC41A2, SLC41A3, SLC41A3-AS1, SLC43A1, SLC43A2, SLC44A1, SLC44A2,
SLC44A3, SLC44A3-AS1, SLC45A3, SLC45A4, SLC46A1, SLC46A3, SLC47A1P1, SLC48A1, SLC49A4, SLC4A10, SLC4A11, SLC4A1AP, SLC4A2, SLC4A3, SLC4A4, SLC4A8, SLC4A8-AS1, SLC4A9, SLC52A1, SLC52A2, SLC52A3, SLC5A3, SLC5A4-AS1, SLC5A6, SLC60A1,
SLC60A2, SLC60A2-DT, SLC61A1, SLC66A1, SLC66A1LP, SLC66A2, SLC66A3, SLC67A1, SLC67A2, SLC68A1, SLC6A15, SLC6A17, SLC6A20, SLC6A3, SLC6A6, SLC6A8, SLC71A1, SLC71A3P, SLC75A1, SLC7A10, SLC7A11, SLC7A2, SLC7A5, SLC7A6, SLC7A7,
SLC7A8, SLC7A9, SLC8A1, SLC8A2, SLC8B1, SLC9A1, SLC9A2, SLC9A3, SLC9A3-OT1, SLC9A5, SLC9A6, SLC9A7, SLC9A8, SLC9B1, SLC9D1, SLCO2A1, SLCO3A1, SLCO4A1, SLCO5A1, SLCO5A1-AS1, SLF1, SLF2, SLIRP, SLIT1, SLIT3,
SLK, SLMAP, SLTM, SLU7, SLX4, SLX4IP, SLX9, SMAD1, SMAD2, SMAD3, SMAD3-AS1, SMAD4, SMAD5, SMAD6, SMAD7, SMAD9, SMAGP, SMAP1, SMAP2, SMARCA2, SMARCA4, SMARCAD1, SMARCAD1-DT, SMARCAL1, SMARCC2,
SMARCD1, SMARCD2, SMARCD3, SMARCE1, SMC1A, SMC3, SMC4, SMC5, SMCHD1, SMCO4, SMDT1, SMG1, SMG1P1, SMG1P3, SMG1P5, SMG6, SMG7, SMG7-AS1, SMG8, SMG9, SMIM1, SMIM10L1, SMIM13, SMIM14, SMIM14-DT,
SMIM15, SMIM19, SMIM2-AS1, SMIM20, SMIM26, SMIM29, SMIM30, SMIM7, SMO, SMPD1, SMPD3, SMPD4, SMPD4BP, SMPDL3A, SMTN, SMU1, SMUG1, SMURF1, SMURF2, SMYD2, SMYD5, SNAI1, SNAI2, SNAI3, SNAI3-AS1,
SNAP23, SNAP25, SNAP25-AS1, SNAP29, SNAP91, SNAPC2, SNAPC3, SNAPC4, SNAPC5, SNAPIN, SNCAIP, SNCAIP-AS3, SNCB, SND1, SNED1, SNF8, SNHG1, SNHG10, SNHG11, SNHG12, SNHG15, SNHG16, SNHG17, SNHG19, SNHG25,
SNHG26, SNHG28, SNHG29, SNHG3, SNHG32, SNHG4, SNHG5, SNHG7, SNHG8, SNIP1, SNORA13, SNORA14B, SNORA16A, SNORA21, SNORA24, SNORA26, SNORA48, SNORA50C, SNORA57, SNORA70B, SNORA71D, SNORA73A, SNORA73B, SNORA78, SNORA9,
SNORC, SNORD101, SNORD104, SNORD110, SNORD12C, SNORD15A, SNORD1C, SNORD2, SNORD25, SNORD26, SNORD27, SNORD3J, SNORD42B, SNORD43, SNORD46, SNORD48, SNORD49A, SNORD54, SNORD55, SNORD59A, SNORD60, SNORD65, SNORD93, SNORD95, SNRK,
SNRNP200, SNRNP35, SNRNP40, SNRNP70, SNRPA1, SNRPA1-DT, SNRPB, SNRPB2, SNRPC, SNRPD2, SNRPD3, SNRPE, SNRPF, SNRPF-DT, SNRPG, SNRPGP12, SNTB1, SNTG1, SNTG2, SNTG2-AS1, SNU13, SNUPN, SNX1, SNX10, SNX10-AS1,
SNX11, SNX12, SNX13, SNX14, SNX15, SNX16, SNX17, SNX18, SNX19, SNX2, SNX24, SNX25, SNX25P1, SNX29, SNX3, SNX30, SNX30-DT, SNX31, SNX4, SNX5, SNX6, SNX7, SNX8, SNX9, SOAT1,
SOAT2, SOBP, SOCS1, SOCS2, SOCS3, SOCS3-DT, SOCS4, SOCS5, SOCS5P5, SOCS6, SOCS7, SOD1, SOD2, SOFU1, SOHLH2, SON, SORBS1, SORBS3, SORCS1, SORCS3, SORD, SORL1, SORT1, SOS1, SOS2,
SOWAHA, SOWAHC, SOX10, SOX11, SOX12, SOX13, SOX18, SOX2, SOX2-OT, SOX6, SOX7, SOX8, SP1, SP100, SP140L, SP3, SP4, SP5, SP7, SP8, SPA17, SPACA6, SPAG1, SPAG4, SPAG6,
SPAG9, SPART, SPART-AS1, SPAST, SPATA1, SPATA12, SPATA13, SPATA16, SPATA17, SPATA20, SPATA33, SPATS2, SPATS2L, SPC24, SPC25, SPCS2, SPCS3, SPCS3-AS1, SPDYA, SPDYC, SPECC1, SPECC1-DT, SPECC1L, SPEF2, SPEG,
SPEN, SPESP1, SPG21, SPHK1, SPHK2, SPICE1, SPIDR, SPIN1, SPINDOC, SPINK2, SPINK4, SPINT1, SPINT1-AS1, SPINT2, SPIRE2, SPMAP2L, SPMIP4, SPMIP5, SPNS1, SPOCD1, SPOCK1, SPOP, SPOPL, SPPL2A, SPPL3,
SPRED1, SPRED2, SPRED3, SPRING1, SPRTN, SPRY1, SPRY2, SPRY4, SPRYD3, SPRYD4, SPRYD7, SPSB1, SPSB3, SPTAN1, SPTB, SPTBN1, SPTBN4, SPTBN5, SPTLC1, SPTLC2, SPTSSB, SPTY2D1, SQLE, SQLE-DT, SQOR,
SQSTM1, SRC, SRCAP, SRCAP-AS1, SRCIN1, SRD5A1, SRD5A3, SRD5A3-AS1, SREBF1, SREBF2, SREK1, SREK1IP1, SRF, SRFBP1, SRGAP1, SRGAP2, SRGAP2B, SRGAP3, SRI, SRM, SRP14, SRP14-DT, SRP19, SRP54, SRP68,
SRP72P1, SRP9, SRPK1, SRPK2, SRPRA, SRPRB, SRR, SRRD, SRRM1, SRRM2, SRRM2-AS1, SRRM3, SRRT, SRSF1, SRSF11, SRSF2, SRSF4, SRSF5, SRSF6, SRSF7, SRXN1, SS18, SS18L1, SS18L2, SSB,
SSBL5P, SSBP1, SSBP2, SSBP3, SSBP4, SSC4D, SSH1, SSH2, SSH3, SSR1, SSR2, SSR3, SSR4, SSR4P1, SSRP1, SSTR2, SSTR4, SSU72, SSU72-AS1, SSX2IP, ST20, ST20-MTHFS, ST3GAL1, ST3GAL2, ST3GAL4,
ST3GAL5, ST3GAL6, ST6GAL1, ST6GALNAC2, ST6GALNAC3, ST6GALNAC4, ST6GALNAC6, ST7-OT4, ST7L, ST8SIA1, ST8SIA2, ST8SIA6, STAB1, STAG1, STAG1-DT, STAG2, STAG3L4, STAG3L5P, STAM, STAM-DT, STAM2, STAMBP, STAMBPL1, STARD10, STARD3,
STARD3NL, STARD4, STARD4-AS1, STARD6, STARD7, STARD8, STARD9, STAT1, STAT3, STAT4, STAT5A, STAT5B, STAT6, STAU1, STAU2, STC2, STEAP1, STEAP2, STEAP2-AS1, STEAP3, STEAP4, STIL, STIM2, STING1, STIP1,
STK10, STK11, STK11IP, STK16, STK17A, STK17B, STK24, STK25, STK3, STK32B, STK32C, STK33, STK35, STK36, STK38, STK38L, STK4, STK4-DT, STK40, STKLD1, STMN1, STMN3, STMND1, STMP1, STN1,
STOML1, STOML2, STON1, STON2, STPG1, STPG2, STPG4, STRA6, STRADA, STRADB, STRAP, STRBP, STRIP1, STRN, STRN4, STT3A, STT3A-AS1, STT3B, STUB1, STUB1-DT, STUM, STX10, STX11, STX12, STX16,
STX16-NPEPL1, STX17, STX18, STX18-AS1, STX1A, STX1B, STX2, STX3, STX4, STX5-DT, STX7, STX8, STXBP1, STXBP2, STXBP4, STXBP5, STXBP5L, STXBP6, STYK1, STYX, STYXL1, SUB1, SUCLA2, SUCLA2-AS1, SUCLG2,
SUCLG2-DT, SUDS3, SUFU, SUGCT, SUGP1, SUGP2, SUGT1, SUGT1-DT, SUGT1P1, SUGT1P3, SUGT1P4-STRA6LP, SUGT1P4-STRA6LP-CCDC180, SULF2, SULT1A1, SULT1A2, SULT4A1, SULT6B1, SUMO1, SUMO2, SUMO3, SUMO4, SUN1, SUN2, SUN3, SUPT16H,
SUPT20H, SUPT3H, SUPT4H1, SUPT5H, SUPT7L, SUPV3L1, SURF1, SURF2, SURF4, SURF6, SUSD1, SUSD4, SUSD6, SUV39H2, SUZ12, SVIL, SVIL-AS1, SVIP, SVOP, SWSAP1, SWT1, SYBU, SYCE2, SYCP2, SYDE1,
SYDE2, SYF2, SYK, SYMPK, SYN1, SYN2, SYNCRIP, SYNDIG1L, SYNE1, SYNE2, SYNE4, SYNGAP1, SYNGR1, SYNGR2, SYNGR3, SYNGR4, SYNJ2, SYNM, SYNPO, SYNPO2, SYNPR, SYPL1, SYS1, SYS1-DBNDD2, SYT11,
SYT12, SYT14, SYT17, SYT2, SYT5, SYT7, SYT8, SYTL1, SYTL2, SZRD1, SZT2, TAB1, TAB2, TAB3, TAC1, TACC1, TACC2, TACC3, TACO1, TACR1-AS1, TACR2, TADA1, TADA2A, TADA2B, TADA3,
TAF1, TAF10, TAF12, TAF13, TAF1B, TAF1C, TAF1D, TAF2, TAF3, TAF4, TAF5, TAF6L, TAF7, TAF8, TAF9, TAF9B, TAFA2, TAFA4, TAFA5, TAFAZZIN, TAGLN2, TAL1, TALDO1, TAMALIN, TAMM41,
TANC1, TANGO2, TANGO6, TANK, TAOK1, TAOK3, TAP1, TAP2, TAPT1, TAPT1-AS1, TARDBP, TARID, TARS1, TARS3, TAS1R1, TAS2R8, TASOR, TASOR2, TASP1, TAT-AS1, TATDN1, TATDN2, TATDN3, TAX1BP1, TAX1BP1-AS1,
TAX1BP3, TBC1D1, TBC1D10A, TBC1D10B, TBC1D13, TBC1D14, TBC1D16, TBC1D19, TBC1D2, TBC1D20, TBC1D22A, TBC1D22B, TBC1D24, TBC1D25, TBC1D2B, TBC1D30, TBC1D31, TBC1D4, TBC1D5, TBC1D8, TBC1D8-AS1, TBC1D9, TBC1D9B, TBCB, TBCC,
TBCCD1, TBCD, TBCK, TBK1, TBKBP1, TBL1X, TBL1XR1, TBL3, TBP, TBPL1, TBX1, TBX2, TBX21, TBX3, TBX6, TBXAS1, TC2N, TCAF1, TCAIM, TCAM1P, TCEA1, TCEA2, TCEA3, TCEAL3, TCEANC,
TCEANC2, TCERG1, TCERG1L, TCF12, TCF15, TCF20, TCF25, TCF3, TCF4, TCF7, TCF7L1, TCF7L2, TCFL5, TCHP, TCN2, TCOF1, TCP1, TCP11L1, TCP11L2, TCTA, TCTN3, TDG, TDP1, TDP2, TDRD10,
TDRD3, TDRD7, TDRD9, TDRKH, TDRKH-AS1, TEAD1, TEAD2, TEAD3, TEAD4, TEC, TECPR1, TECPR2, TECR, TECRP2, TEDC1, TEDC2, TEDC2-AS1, TEF, TEFM, TEN1, TEN1-CDK3, TENM3, TENT2, TENT4A, TENT4B,
TENT5A, TENT5B, TEP1, TEPSIN, TERF1, TERT, TES, TESC, TESK1, TESK2, TET1, TET2, TET3, TEX10, TEX14, TEX15, TEX2, TEX22, TEX261, TEX264, TEX30, TEX35, TEX38, TEX56P, TEX9,
TFAM, TFAP2A, TFAP4, TFCP2, TFCP2L1, TFDP1, TFDP2, TFE3, TFEB, TFG, TFIP11, TFIP11-DT, TFPT, TFR2, TFRC, TGDS, TGFA, TGFB1, TGFB2, TGFBR2, TGFBR3, TGFBR3L, TGIF1, TGIF2, TGIF2-RAB5IF,
TGM2, TGS1, THADA, THAP1, THAP10, THAP12, THAP12P3, THAP2, THAP3, THAP4, THAP5, THAP6, THAP7, THAP7-AS1, THAP8, THAP9, THAP9-AS1, THBS1, THBS3-AS1, THBS4, THBS4-AS1, THEM4, THEM6, THEMIS2, THNSL1,
THOC5, THOC6, THOC7, THOP1, THRA, THSD4, THTPA, THUMPD1, THUMPD2, THUMPD3, THUMPD3-AS1, THYN1, TIAL1, TIAM1, TIAM1-AS1, TICAM2, TIFA, TIGAR, TIGD1, TIGD2, TIGD3, TIGD4, TIGD5, TIGD6, TIMCC,
TIMELESS, TIMM10, TIMM10B, TIMM13, TIMM17A, TIMM21, TIMM22, TIMM23, TIMM23B, TIMM29, TIMM50, TIMMDC1, TIMP2, TINAGL1, TINCR, TINF2, TIPARP, TIPE1, TIPE3, TIPIN, TIPRL, TIRAP, TJAP1, TJP1, TJP2,
TJP3, TK1, TK2, TKFC, TLCD1, TLCD3A, TLCD3B, TLCD4, TLCD4-RWDD3, TLE1, TLE1-DT, TLE2, TLE3, TLE5, TLE6, TLK1, TLK2, TLL1, TLL2, TLN1, TLN2, TLNRD1, TLR3, TLX3, TM2D1,
TM2D2, TM2D3, TM4SF19, TM4SF19-AS1, TM6SF1, TM7SF2, TM7SF3, TM9SF1, TM9SF2, TM9SF3, TM9SF4, TMA16, TMA7, TMBIM1, TMBIM4, TMBIM6, TMC5, TMC6, TMC7, TMCC1, TMCC1-DT, TMCC2, TMCC3, TMCO1, TMCO4,
TMCO5A, TMED1, TMED10, TMED2, TMED3, TMED4, TMED7, TMED7-TICAM2, TMED8, TMED9, TMEFF1, TMEM105, TMEM106A, TMEM106B, TMEM106C, TMEM107, TMEM108, TMEM109-DT, TMEM11, TMEM11-DT, TMEM117, TMEM120B, TMEM121, TMEM121B, TMEM123,
TMEM123-DT, TMEM126A, TMEM126B, TMEM127, TMEM128, TMEM129, TMEM130, TMEM131L, TMEM132B, TMEM132C, TMEM135, TMEM138, TMEM140, TMEM143, TMEM144, TMEM145, TMEM147, TMEM147-AS1, TMEM14A, TMEM14B, TMEM14B-DT, TMEM14C, TMEM150C, TMEM151A, TMEM158,
TMEM160, TMEM161A, TMEM163, TMEM164, TMEM165, TMEM167A, TMEM167B, TMEM167B-DT, TMEM168, TMEM169, TMEM170A, TMEM170B, TMEM171, TMEM177, TMEM179, TMEM179B, TMEM18, TMEM18-DT, TMEM181, TMEM182, TMEM183A, TMEM184A, TMEM184B, TMEM184C, TMEM187,
TMEM192, TMEM198B, TMEM200A, TMEM200B, TMEM201, TMEM203, TMEM204, TMEM212, TMEM214, TMEM216, TMEM217, TMEM221, TMEM222, TMEM229A, TMEM230, TMEM232, TMEM235, TMEM240, TMEM242, TMEM245, TMEM248, TMEM25, TMEM250, TMEM253, TMEM254,
TMEM255B, TMEM256, TMEM258, TMEM259, TMEM260, TMEM263, TMEM263-DT, TMEM266, TMEM267, TMEM268, TMEM271, TMEM30A-DT, TMEM33, TMEM35B, TMEM37, TMEM38A, TMEM39A, TMEM39B, TMEM41A, TMEM41B, TMEM44, TMEM45A, TMEM51, TMEM51-AS1, TMEM54,
TMEM59, TMEM59L, TMEM60, TMEM61, TMEM62, TMEM63A, TMEM63B, TMEM63C, TMEM64, TMEM65, TMEM67, TMEM68, TMEM69, TMEM70, TMEM72-AS1, TMEM74B, TMEM80, TMEM82, TMEM87A, TMEM87B, TMEM8B, TMEM9, TMEM91, TMEM94, TMEM98,
TMEM9B, TMF1, TMOD1, TMOD3, TMPO-AS1, TMPOP2, TMPPE, TMPRSS3, TMPRSS4, TMSB10, TMSB15A, TMSB4X, TMSB4XP4, TMT1B, TMTC1, TMTC2, TMTC3, TMTC4, TMUB1, TMUB2, TMX1, TMX2, TMX2-CTNND1, TMX3, TMX4,
TNC, TNFAIP2, TNFAIP3, TNFAIP8, TNFRSF10A, TNFRSF10A-DT, TNFRSF11A, TNFRSF12A, TNFRSF1B, TNFRSF21, TNFRSF9, TNIK, TNIP1, TNIP2, TNK1, TNK2, TNKS, TNKS2-DT, TNNT1, TNPO1, TNPO2, TNRC18, TNRC6B, TNRC6C, TNRC6C-AS1,
TNS1, TNS2, TNS2-AS1, TNS3, TNS4, TOB1, TOB1-AS1, TOB2, TOE1, TOGARAM1, TOLLIP, TOLLIP-DT, TOM1L1, TOMM22, TOMM40, TOMM40L, TOMM40P4, TOMM6, TOMM7, TONSL, TOP1, TOP1MT, TOP2B, TOP3B, TOP6BL,
TOPBP1, TOR1A, TOR1AIP1, TOR1B, TOR3A, TOX, TOX-DT, TOX2, TOX3, TP53, TP53BP1, TP53BP2, TP53I11, TP53I13, TP53INP2, TP53RK, TP53TG5, TP73, TPBG, TPBGL, TPCN1, TPCN2, TPD52, TPD52L1, TPD52L2,
TPGS1, TPH2, TPK1, TPM1, TPM2, TPO, TPPP, TPR, TPRA1, TPRG1, TPRKB, TPRN, TPRX1, TPST1, TPST2, TPT1, TPTE, TPX2, TRA2A, TRA2B, TRABD, TRABD-AS1, TRABD2B, TRADD, TRAF1,
TRAF2, TRAF3, TRAF3IP2-AS1, TRAF4, TRAF5, TRAF6, TRAF7, TRAK1, TRAK2, TRAM1, TRAM2, TRAM2-AS1, TRAP1, TRAPPC12, TRAPPC14, TRAPPC2L, TRAPPC3, TRAPPC4, TRAPPC5, TRAPPC6B, TRAPPC8, TRAPPC9, TRAV12-1, TRBV20-1, TRCR1,
TRDMT1, TREH, TRERF1, TREX1, TRGV1, TRGV7, TRIAP1, TRIB1, TRIB2, TRIB3, TRIM13, TRIM14, TRIM24, TRIM25, TRIM26, TRIM28, TRIM3, TRIM32, TRIM33, TRIM37, TRIM4, TRIM41, TRIM44, TRIM45, TRIM46,
TRIM47, TRIM52, TRIM56, TRIM59, TRIM6, TRIM6-TRIM34, TRIM65, TRIM67, TRIM68, TRIM69, TRIM71, TRIM8, TRIM9, TRIO, TRIOBP, TRIP10, TRIP11, TRIP12, TRIP13, TRIP4, TRIP6, TRIQK, TRIT1, TRMO, TRMT1,
TRMT10A, TRMT10B, TRMT10C, TRMT11, TRMT112, TRMT13, TRMT2A, TRMT44, TRMT5, TRMT6, TRMT61A, TRMT61B, TRMT9B, TRNP1, TROAP, TRPA1, TRPC4AP, TRPM2, TRPM3, TRPM4, TRPM7, TRPS1, TRPV2, TRPV4, TRUB1,
TRUB2, TSACC, TSC1, TSC22D1, TSC22D1-AS1, TSC22D2, TSC22D4, TSEN15, TSEN2, TSEN54, TSG101, TSGA10, TSHZ1, TSKU, TSKU-AS1, TSLIG2, TSLIG3C, TSLP, TSN, TSNARE1, TSNAX, TSNAX-DISC1, TSNAX-DT, TSNAXIP1, TSPAN10,
TSPAN11, TSPAN12, TSPAN13, TSPAN14, TSPAN18, TSPAN2, TSPAN31, TSPAN33, TSPAN4, TSPAN5, TSPAN7, TSPAN9, TSPEAR-AS1, TSPOAP1-AS1, TSR1, TSR3, TSSC4, TSSK3, TSSK6, TST, TSTD2, TSTD3, TTBK1, TTBK2, TTC13,
TTC14, TTC14-DT, TTC16, TTC17, TTC19, TTC21B, TTC22, TTC23, TTC27, TTC28, TTC3, TTC32, TTC33, TTC34, TTC36-AS1, TTC38, TTC39A, TTC39C, TTC4, TTC41P, TTC6, TTC7A, TTC7B, TTC9, TTC9-DT,
TTC9C, TTF2, TTI1, TTI2, TTK, TTL, TTLL1, TTLL11, TTLL12, TTLL3, TTLL4, TTLL5, TTLL6, TTLL7, TTLL9, TTPA, TTPAL, TTYH1, TTYH3, TUB, TUBA1A, TUBA1B, TUBA1C, TUBA3D, TUBA4A,
TUBA8, TUBB, TUBB2A, TUBB3, TUBB4B, TUBB6, TUBB8, TUBD1, TUBG2, TUBGCP2, TUBGCP3, TUBGCP5, TUFT1, TULP3, TULP4, TUT1, TUT7, TVP23B, TWF1, TWF2, TWF2-DT, TWIST1, TWSG1, TWSG1-DT, TXK,
TXLNA, TXLNG, TXN, TXN2, TXNDC11, TXNDC12, TXNDC16, TXNDC17, TXNDC5, TXNDC9, TXNL1, TXNL4A, TXNL4B, TXNRD1, TXNRD1-AS1, TXNRD2, TYK2, TYMP, TYMS, TYRO3, TYSND1, TYW1, TYW3, TYW5, TZMP1,
U2AF2, U2SURP, U2SURP-AS1, UACA, UAP1, UAP1L1, UBA1, UBA2, UBA5, UBA52, UBAC1, UBALD2, UBAP1, UBAP2, UBAP2L, UBASH3B, UBB, UBC, UBE2A, UBE2B, UBE2C, UBE2D1, UBE2D2, UBE2D3, UBE2D4,
UBE2E1, UBE2E2, UBE2E2-DT, UBE2E3, UBE2F, UBE2F-SCLY, UBE2G1, UBE2G2, UBE2H, UBE2I, UBE2J1, UBE2J2, UBE2K, UBE2L3, UBE2L5, UBE2N, UBE2O, UBE2Q1, UBE2Q2, UBE2Q2P1, UBE2R2, UBE2S, UBE2V1, UBE2V2, UBE2WP1,
UBE2Z, UBE3A, UBE3B, UBE3D, UBE4A, UBE4B, UBIAD1, UBL4A, UBL7, UBL7-DT, UBN1, UBN2, UBOX5, UBP1, UBQLN1, UBQLN1-AS1, UBQLN2, UBQLN4, UBR1, UBR4, UBTD1, UBTD2, UBTF, UBXN11, UBXN2A,
UBXN2B, UBXN8, UCHL1-DT, UCHL3, UCHL5, UCK2, UEVLD, UFC1, UFD1-AS1, UFL1, UFM1, UFSP1, UGCG, UGGT1, UGGT2, UGP2, UGT8, UHMK1, UHRF1, UHRF2, UIMC1, ULBP1, ULBP3, ULK1, ULK2,
ULK3, UMAD1, UNC119, UNC13A, UNC13B, UNC13D, UNC45A, UNC50, UNC5A, UNC5B, UNC5B-AS1, UNC79, UNC80, UNC93B1, UNG, UNK, UNKL, UNKL-AS1, UPB1, UPF1, UPF3A, UPK2, UPK3B, UPP1, UPP2,
UPRT, UQCC2, UQCC3, UQCC5, UQCC6, UQCR10, UQCR11, UQCRC1, UQCRC2, UQCRH, URAHP, URB1, URB2, URGCP, URGCP-MRPS24, URI1, URM1, UROS, USB1, USE1, USF1, USF2, USH1G, USHBP1, USP1,
USP10, USP11, USP12, USP13, USP15, USP16, USP19, USP2, USP2-AS1, USP21, USP22, USP24, USP25, USP28, USP3, USP3-AS1, USP30, USP31, USP32P1, USP33, USP34, USP34-DT, USP35, USP36, USP37,
USP38, USP38-DT, USP39, USP4, USP42, USP43, USP44, USP45, USP46, USP46-DT, USP47, USP48, USP49, USP50, USP53, USP54, USP6NL, USP7, USP7P1, USP8, USP9X, USPL1, UTP11, UTP14A, UTP15,
UTP20, UTP25, UTP4, UTP6, UTRN, UTS2B, UVRAG, UVSSA, UXS1, UXT, VAC14, VAMP1, VAMP2, VAMP4, VAMP5, VAMP7, VAMP8, VANGL1, VAPA, VAPB, VARS1, VARS2, VASH1, VASP, VAT1,
VAV2, VAX1, VCF1, VCF2, VCP, VCPIP1, VCPKMT, VDAC2, VDAC3, VDR, VEGFA, VEGFB, VEGFC, VEZF1, VEZT, VGF, VGLL3, VGLL4, VHL, VILL, VIM, VIM-AS1, VIPAS39, VIPR1, VIRMA,
VIRMA-DT, VKORC1, VKORC1L1, VLDLR, VLDLR-AS1, VMA12, VMA22, VMAC, VMP1, VN1R38P, VN2R10P, VOPP1, VPREB3, VPS11, VPS13A, VPS13B, VPS13B-DT, VPS13C, VPS13D, VPS16, VPS18, VPS26A, VPS26B, VPS28, VPS33A,
VPS33B, VPS35, VPS36, VPS37B, VPS37C, VPS37D, VPS39, VPS41, VPS45, VPS4A, VPS4B, VPS51, VPS53, VPS54, VPS72, VPS9D1, VRK1, VRK2, VRK3, VRTN, VSIG10, VSIR, VSNL1, VSTM2A, VSTM2L,
VTA1, VTI1B, VTN, VWA1, VWA8, VWA8-AS1, VWC2, VWCE, VWDE, WAC, WAPL, WAPL-DT, WARS1, WARS2, WARS2-AS1, WASF1, WASF2, WASHC5, WBP1, WBP11, WBP2, WBP4, WDCP, WDFY1, WDFY2,
WDFY3, WDFY3-AS2, WDHD1, WDPCP, WDR1, WDR11, WDR11-DT, WDR12, WDR13, WDR17, WDR18, WDR19, WDR20, WDR24, WDR25, WDR26, WDR27, WDR31, WDR33, WDR37, WDR38, WDR4, WDR41, WDR43, WDR45B,
WDR47, WDR48, WDR53, WDR55, WDR59, WDR5B, WDR5B-DT, WDR62, WDR7, WDR70, WDR73, WDR74, WDR76, WDR82, WDR83, WDR83OS, WDR87, WDR88, WDR89, WDR90, WDR91, WDR93, WDSUB1, WDTC1, WEE1,
WEE2-AS1, WFDC3, WIPF1, WIPF2, WIPF3, WIPI2, WIZ, WLS, WNK1, WNK2, WNK3, WNT1, WNT10A, WNT10B, WNT11, WNT16, WNT2B, WNT3A, WNT4, WNT5A, WNT5A-AS1, WNT5B, WNT7A, WNT7B, WNT9A,
WNT9B, WRAP53, WRAP73, WRN, WRNIP1, WSB2, WSCD1, WSCD2, WTAP, WTIP, WWC1, WWC2, WWC2-AS2, WWC3, WWP1, WWP2, WWTR1, XAB2, XBP1, XK, XKR4-AS1, XKR8, XKR9, XKRX, XNDC1N,
XPC, XPNPEP1, XPO1, XPO4, XPO5, XPO6, XPO7, XPOT, XPOTP1, XRCC1, XRCC2, XRCC3, XRCC4, XRCC5, XRCC6, XRN1, XRRA1, XTBD1, XXYLT1, XYLT1, XYLT2, YAF2, YAP1, YAP1-DT, YARS1,
YBEY, YBX1, YBX2, YBX3, YDJC, YEATS2, YEATS4, YES1, YIF1A, YIF1B, YIPF2, YIPF3, YIPF4, YIPF5, YIPF7, YJU2, YJU2B, YLPM1, YME1L1, YOD1, YPEL1, YPEL3, YPEL3-DT, YPEL5, YRDC,
YTHDC2, YTHDF1, YTHDF2, YWHAB, YWHAE, YWHAH, YWHAH-AS1, YWHAQ, YWHAZ, YY1, YY1AP1, Y_RNA, Z82244.2, Z93241.1, Z93930.2, Z94721.1, Z95114.4, Z97198.1, Z99572.1, Z99774.1, ZAR1L, ZBBX, ZBED1, ZBED3, ZBED3-AS1,
ZBED4, ZBED5, ZBED5-AS1, ZBED8, ZBED8L, ZBTB1, ZBTB10, ZBTB11, ZBTB11-AS1, ZBTB12, ZBTB14, ZBTB17, ZBTB18, ZBTB2, ZBTB20, ZBTB21, ZBTB24, ZBTB25, ZBTB26, ZBTB3, ZBTB34, ZBTB35, ZBTB37, ZBTB38, ZBTB39,
ZBTB4, ZBTB40, ZBTB41, ZBTB42, ZBTB43, ZBTB44, ZBTB44-DT, ZBTB45, ZBTB46, ZBTB49, ZBTB5, ZBTB6, ZBTB7A, ZBTB7C, ZBTB8A, ZC2HC1A, ZC2HC1C, ZC3H10, ZC3H12A, ZC3H12C, ZC3H14, ZC3H18, ZC3H4, ZC3H6, ZC3H7A,
ZC3H7B, ZC3H8, ZC3HAV1, ZC3HC1, ZCCHC10, ZCCHC12, ZCCHC14, ZCCHC17, ZCCHC2, ZCCHC24, ZCCHC4, ZCCHC7, ZCCHC9, ZCRB1, ZCWPW1, ZCWPW2, ZDHHC12, ZDHHC14, ZDHHC16, ZDHHC17, ZDHHC18, ZDHHC2, ZDHHC20, ZDHHC21, ZDHHC23,
ZDHHC3, ZDHHC4, ZDHHC5, ZDHHC8, ZDHHC8BP, ZDHHC9, ZEB1, ZEB1-AS1, ZEB2, ZEB2-AS1, ZER1, ZFAND1, ZFAND2A, ZFAND2A-DT, ZFAND2B, ZFAND3, ZFAND3-DT, ZFAND4, ZFAND6, ZFAS1, ZFAT, ZFHX2, ZFHX3, ZFHX4, ZFP1,
ZFP28, ZFP28-DT, ZFP30, ZFP36L1, ZFP36L2, ZFP41, ZFP42, ZFP62, ZFP64, ZFP69, ZFP90, ZFP91, ZFPL1, ZFPM1, ZFPM2, ZFR, ZFR2, ZFTA, ZFTRAF1, ZFX, ZFX-AS1, ZFYVE16, ZFYVE19, ZFYVE21, ZFYVE26,
ZFYVE27, ZFYVE28, ZFYVE9, ZGRF1, ZHX1, ZHX1-C8orf76, ZHX2, ZHX3, ZIC2, ZIC5, ZKSCAN1, ZKSCAN2, ZKSCAN2-DT, ZKSCAN5, ZKSCAN8, ZMAT1, ZMAT3, ZMAT5, ZMIZ1, ZMIZ1-AS1, ZMIZ2, ZMPSTE24, ZMYM1, ZMYM2, ZMYM4,
ZMYM5, ZMYM6, ZMYND11, ZMYND12, ZMYND19, ZMYND8, ZNF100, ZNF106, ZNF107, ZNF114, ZNF121, ZNF133, ZNF136, ZNF142, ZNF143, ZNF143-AS1, ZNF146, ZNF148, ZNF16, ZNF160, ZNF165, ZNF169, ZNF18, ZNF180, ZNF181,
ZNF184, ZNF19, ZNF195, ZNF2, ZNF200, ZNF202, ZNF205, ZNF207, ZNF211, ZNF212, ZNF213, ZNF213-AS1, ZNF214, ZNF217, ZNF219, ZNF22-AS1, ZNF222, ZNF23, ZNF230-DT, ZNF232, ZNF232-AS1, ZNF233, ZNF236, ZNF236-DT, ZNF248,
ZNF25-DT, ZNF252P, ZNF252P-AS1, ZNF26, ZNF263, ZNF264, ZNF266, ZNF267, ZNF268, ZNF271P, ZNF273, ZNF276, ZNF277, ZNF280B, ZNF280D, ZNF281, ZNF282, ZNF286A, ZNF292, ZNF296, ZNF3, ZNF302, ZNF316, ZNF317, ZNF318,
ZNF319, ZNF32, ZNF321P, ZNF322, ZNF324, ZNF324B, ZNF337, ZNF337-AS1, ZNF34, ZNF341-AS1, ZNF343, ZNF346, ZNF35, ZNF354A, ZNF358, ZNF362, ZNF365, ZNF367, ZNF384, ZNF385A, ZNF391, ZNF394, ZNF395, ZNF397, ZNF398,
ZNF407, ZNF410, ZNF414, ZNF416, ZNF423, ZNF425, ZNF428, ZNF430, ZNF431, ZNF436-AS1, ZNF438, ZNF440, ZNF441, ZNF443, ZNF444, ZNF445, ZNF446, ZNF451, ZNF460-AS1, ZNF462, ZNF473, ZNF48, ZNF480, ZNF483, ZNF487,
ZNF488, ZNF491, ZNF496, ZNF500, ZNF503, ZNF503-AS1, ZNF503-AS2, ZNF507, ZNF511, ZNF511-PRAP1, ZNF512, ZNF513, ZNF514, ZNF516, ZNF516-AS1, ZNF516-DT, ZNF517, ZNF518A, ZNF518B, ZNF521, ZNF524, ZNF525, ZNF526, ZNF527, ZNF532,
ZNF536, ZNF546, ZNF548, ZNF551, ZNF554, ZNF555, ZNF557, ZNF558, ZNF562, ZNF565, ZNF567, ZNF573, ZNF575, ZNF579, ZNF580, ZNF581, ZNF584, ZNF587B, ZNF589, ZNF592, ZNF593, ZNF594, ZNF594-DT, ZNF598, ZNF607,
ZNF608, ZNF609, ZNF611, ZNF614, ZNF615, ZNF616, ZNF618, ZNF620, ZNF621, ZNF623, ZNF627, ZNF628, ZNF629, ZNF638, ZNF639, ZNF641, ZNF644, ZNF646, ZNF652, ZNF652-AS1, ZNF654, ZNF655, ZNF664, ZNF667, ZNF667-AS1,
ZNF668, ZNF669, ZNF670, ZNF670-ZNF695, ZNF672, ZNF675, ZNF680, ZNF684, ZNF687-AS1, ZNF688, ZNF691, ZNF691-DT, ZNF692, ZNF692-DT, ZNF695, ZNF696, ZNF697, ZNF699, ZNF7, ZNF70, ZNF700, ZNF703, ZNF704, ZNF706, ZNF710,
ZNF711, ZNF713, ZNF714, ZNF721, ZNF74, ZNF746, ZNF747, ZNF747-DT, ZNF750, ZNF76, ZNF764, ZNF765, ZNF767P, ZNF768, ZNF77, ZNF770, ZNF774, ZNF775, ZNF778, ZNF778-DT, ZNF780A, ZNF780B, ZNF783, ZNF784, ZNF786,
ZNF789, ZNF79, ZNF792, ZNF799, ZNF800, ZNF805, ZNF816, ZNF816-ZNF321P, ZNF818P, ZNF821, ZNF823, ZNF827, ZNF83, ZNF833P, ZNF839, ZNF84, ZNF84-DT, ZNF845, ZNF852, ZNF860, ZNF865, ZNF875, ZNF888, ZNF92, ZNFX1,
ZNG1E, ZNHIT2, ZNHIT3, ZNHIT6, ZNRD2, ZNRF1, ZNRF2, ZNRF3, ZNRF3-AS1, ZP3, ZPBP, ZPBP2, ZPR1, ZRANB2, ZRANB2-DT, ZRANB3, ZSCAN1, ZSCAN16, ZSCAN2, ZSCAN20, ZSCAN21, ZSCAN25, ZSCAN26, ZSCAN30, ZSCAN31,
ZSCAN5A, ZSCAN5A-AS1, ZSCAN9, ZSWIM4, ZSWIM5, ZSWIM6, ZSWIM7, ZSWIM8, ZUP1, ZW10, ZWINT, ZXDC, ZYG11B, ZYX, ZZEF1, ZZZ3
